Set: PMC8013977 F6
Species: Homo sapiens
Database: Enrichr library PFOCR Pathways 2023
Study: PMC8013977
Set type: genes read from a pathway figure of a published paper
Resource: https://pfocr.wikipathways.org/

Genes (9):
- GATA3 (GATA binding protein 3)
- FOXO1 (forkhead box O1)
- ETS1 (ETS proto-oncogene 1, transcription factor)
- TOX2 (TOX high mobility group box family member 2)
- TSC1 (TSC complex subunit 1)
- PDK1 (pyruvate dehydrogenase kinase 1)
- EOMES (eomesodermin)
- RICTOR (RPTOR independent companion of MTOR complex 2)
- PTEN (phosphatase and tensin homolog)
